HDAC2 (histone deacetylase 2) (part 10 of 10)
Homo sapiens, GTRD 20.06

Method: at least one ChIP-seq meta-cluster of the factor in the promoter, -1000 to +100 bp from the transcription start site

Bound genes, continued:
ITGAX, PELP1-DT, EVPLL, KRTAP2-4, CNOT8, CPSF7, CBLC, TEX11, ENSG00000267764, CATSPERE, RAF1, ENSG00000269514, EIF2AK3, ARSH, ENSG00000225506, BCOR, PRAMEF17, H1-9P, FXR2, ACER2, FABP5P5, CACNA2D4, OXCT2, RPL6P7, AC092336.1,
CHAF1B, XYLB, WFDC21P, ZNF783, TBC1D14, NBPF1, LOC124906348, ENSG00000280152, RPGRIP1, RNU6-474P, HCG15, ENSG00000226445, FAM3B, LOC105370921, HLA-DPB1, NLRX1, TMEM139, AC128687.2, AC098614.1, RPS20, ENSG00000276958, ADAMTS7, IPCEF1, CPNE9, GALNT18,
PDE4DIP, FAHD2B, ENSG00000238324, FBP2P1, MIR5702, PKD2L2, AC015795.1, AL390243.1, CAVIN3, MLECP1, SERPINE2, RAB40B, PRKAA1, ENSG00000229276, GGA2, SELENOS, PINK1-AS, GNB4, ZNRD2, PAFAH1B2, AL136115.2, RNU1-2, ASB17, PABPC4, ENSG00000204121,
GAB2, AMZ1, PITPNA-AS1, ZFYVE26, LOC124900275, AL135999.3, MIR575, CAPN12, NT5C3B, PIM2, CYB5B, LRCH3, RAB11FIP1, SLC25A36, FGF3, LINC03057, MIR200C, SNRPD1, QRFP, ANGEL2, HEXIM1, MYL3, HAGLR, RASAL3, AP2A2,
PSEN1, TBL2, RMI2, NTRK1, NOP35P1, AL592424.1, FLYWCH1, GMPPA, AC009831.1, TPRG1L, SRSF7, EXD1, PELI3, AL353732.1, ENOX1, ENSG00000203804, AQP5-AS1, HSPE1P26, ENSG00000186940, ENSG00000259235, FAM149DP, ENSG00000226212, DVL1, ZMYM6, ENSG00000280233,
ENSG00000264340, SNORD25, CUTALP, ENSG00000274330, AP3S2, GLTC1, YEATS4, HERC5, AL606834.2, POU3F3, AC025754.1, ENSG00000227845, TRPM4, ENSG00000256737, ENSG00000151327, KDM3B, C2CD2, COX6CP7, ENSG00000229609, STUB1, MEX3B, PADI2, TLE5, EAPP, EEF1B2P3,
CD83P1, ENSG00000232046, SENP3, AC007036.3, C1orf53, BEX3, ENSG00000239793, ENSG00000237317, ELN, ENSG00000256514, ITPRID2, LINC01587, TUBA4A, LINC00616, BCAT2, ACTR3C, RN7SKP197, ZNF564, SH3BP1, CLDN11, AC099509.2, AC011840.4, HARS2, ENSG00000273030, KCNH7-AS1,
LPCAT4, RCE1, GJD2-DT, ZSCAN4, IRF2BPL, API5, OGG1, MIR6815, ZNF573, ZNF500, LOC124904039, ENSG00000279149, ASAP3, KRT8, ENSG00000218772, ZNF22, RASGRP3, FEM1B, ANO6, SNX16, OR5B10P, RBM15, RN7SKP9, AP003174.1, MRO,
ENSG00000249881, STAU1, FARSA, ATG4B, CDC50B, ENSG00000280333, RALGPS2, ZNF678, LRRC4C, CXCL10, AK8, GABPA, PPP1R3E, MIR199B, PABPC5, EHMT1, ENSG00000218048, PRKD3, CDIPT, PIANP, MIR6068, SLC35A2, LINC01426, ENSG00000225216, S100A9,
NUBP1, LNCMB1, STX12, AGPS-DT, LOC124900339, ENSG00000226425, DTD2, MEF2A, CD200R1L, PFKFB2, LOC124906194, ZBTB7B, CELF4, ENSG00000270909, CTNNBL1, ENSG00000257355, ENSG00000279746, LINC02236, ZNF865, KRT8P12, NAA35, AP000350.5, CNOT7, LEMD3, PRECSIT,
NFIB, TNRC6C, AC005972.3, ERMAP, AC064836.3, PIGT, SNORD113-3, CASTOR2, RGS10, ENSG00000259215, ZNF260, AC016738.1, C4BPA, NEU1, SUCO, CTSD, RPL21P21, DHX33, WDR77, GPBP1, STK35, RMP24, ENSG00000258251, TTLL12, PCDH7,
MIR155HG, DEF6, CNNM4, AC013731.1, ENSG00000276362, VPS26C, MKLN1-AS, DLX2, MC1R, SPACA6, SCN2A, KDM5D, RNF220, ENSG00000236056, MIR1207, ENSG00000279884, PPAN, TBC1D22B, ENSG00000261084, MMP2, DOK2, CLEC4E, ENSG00000249465, ENSG00000227313, ENSG00000225415,
ENSG00000232783, TTC39A-AS1, PPWD1, YPEL3, MIP, ZNF763, ATRX, AC009063.1, CDRT15P3, WIPF2, AXIN1, AC016737.1, AL591167.1, SHISAL2A, RNU6-610P, NAT1, ENSG00000274430, PARP8, AC008991.1, YBX1, ENSG00000275693, CSPG5, SLC29A2, TMEM263-DT, CCL26,
TRAF2, FLAD1, RNU1-8P, KRT19P3, ZNF787, TMEM217, DDR1, SNORA78, MIR648, ENSG00000226314, RNU7-105P, ENSG00000235510, SGF29, WIZ, AVEN, ENSG00000254935, AC010271.2, KLHDC1, AL118522.1, ENSG00000257407, BMP7, RGP1, ERG28, KCNC1, THUMPD3-AS1,
AL512444.1, USP27X, EGILA, CEP95, USP40, ILF3, ENSG00000232352, ENSG00000228393, NQO1, LINC00589, GRM7, ARHGEF26-AS1, ENSG00000227036, AFF4, ENPP1, RBM33, SAMSN1, PRORSD1P, KLHDC7A, ENSG00000278953, ENSG00000249669, ENSG00000257624, TRAM1, MEGF11, SCAT1,
DNAJC5, AC008438.2, ENSG00000253429, AC026726.1, ZNF286B, AC073263.2, SNAI3-AS1, GRB10, ENSG00000270761, AC242426.2, PNPLA4, VPS26B, EMX1, IRAK2, LOC100996660, KCNK2, PGM1, EPHA6, PLEKHG5, ZRANB2-DT, ENC1, PLEKHG4B, DISP1, SEC31A, LOC105375070,
CUL4B, LINC01441, UCA1, ENSG00000268889, ATG14, MEST, CELF1, CFAP61, GALNT14, SEPTIN6, ENSG00000274317, ENSG00000257379, CNTNAP2, CBX2, C17orf114, H2AZ2, MIR3186, ENSG00000251161, COL4A6, AL161938.1, ZNF195, LRRC15, BRIX1, TMEM72, SPSB1,
MAFTRR, FERRY3, SGCE, IFIT5, AC008403.3, ZNF160, AKAP5, XKR7, ORC6, CCDC25, IGLVI-70, UBAC2-AS1, ENSG00000229595, ENSG00000268266, A1BG-AS1, IKBKE-AS1, LOC124907725, LAPTM5, RNASET2, SESN2, FGF22, ZNF264, ENSG00000225302, ITPR2, OSGEPL1,
ZNF587, CUX1, MIR6763, ZKSCAN3, WDR89, CYREN, NUDT13, CCDC140, ETS1, FAM240A, DNAJC24, ENSG00000275103, DCTN5, MME, AC135279.4, AC016700.3, LAMP5-AS1, ERCC6L2, TRGV3, SLIT3, AL645608.4, SLC18A2-AS1, PJA1, AL162231.2, CDK2,
CRTC2, BMAL2, POLR2C, YDJC, CORO7, PPP1R9B, COX11, DHX8, SLC25A24, AL050343.2, PRKCZ, ENSG00000236514, ITGB3BP, ENSG00000271361, PDGFRL, SLCO4A1, TMPPE, ENSG00000263126, ZNF48, SUFU, PHACTR3, ENSG00000250068, RBM39, ENSG00000183981, MIR4669,
MIIP, LOC124900473, FBXO9, ENSG00000176933, ENSG00000280245, DRC11, SPATA20, RBM14-RBM4, ACADS, RPL30, TEKT1, S1PR5, ENSG00000178734, FRG1-DT, ENSG00000267696, ENSG00000213328, KAT8, CPLX1, CSMD3, TXLNA, SAP30L, HNRNPH1P1, ENSG00000254552, FZD5, CHRAC1,
FMNL1, ENSG00000261416, MAP4K3, IGFLR1, TRBV19, CYP26A1, MPZ, RN7SKP213, CNKSR3, CHGA, ENSG00000278408, ENSG00000227508, LINC01215, BNC2, FEZF2, COX6B1P6, BFSP2, PRELID3BP5, MIR3185, ENSG00000236480, RFX4, RPS12, TERF1, AL162412.1, CA9,
AC092155.1, CSMD2, COBLL1, WDR48, NIT1, IGFBP2, RNY1P9, NACAP5, ENSG00000281010, DOK3, PSENEN, PERM1, BRD4, IGLV3-25, ENTPD2, AP000911.1, CHAC1, ENSG00000235013, ARMCX1, MPV17L2, SLC22A2, ENSG00000261553, AL499627.1, AP000786.1, CFD,
MRPS5, ACADVL, MIR4512, CYP1B1-AS1, UBQLN4, SGK3, CYP51A1, RBM47-AS1, LOC105376350, MAML2, PLPPR5, NRXN3, ASS1, GK, KCNAB1-AS2, ENSG00000258411, AFG1L, SCFD2, C1R, AL606537.1, AL031710.2, SLC4A10, MB, BTNL12P, AC009248.2,
PCDHAC1, DPH3P2, RALGAPB, SNORD45C, ENSG00000124224, TP53INP1, LZTR1, RNF126P1, PPP1R9A-AS1, RUBCNL, AC011753.2, PNPLA5, TMEM26, SNAP29, ENSG00000234206, PAPPA, BTN3A2, ENSG00000145979, LOC105374910, MROH7, PARD6G-AS1, ZNF699, ENSG00000278912, YPEL3-DT, ENSG00000279721,
MAFG-AS1, ENSG00000146147, COL4A2, AMBRA1, KLK12, ZNF416, UBE2V1P5, SLC6A2, TRBV5-6, BX255923.1, HCN3, ENSG00000251366, C7orf57, BIRC3, EFNA4-EFNA3, ENSG00000232894, ZNF285, SLC38A11, GALNTL6, ACTL8, GPR6, LYSMD2, LINGO1-AS1, GLIS2, AL008733.1,
ENDOU, SH3D19, SMG7-AS1, ENSG00000267241, WFDC2, AC012313.7, AQP7, JMY, ENSG00000237668, THTPA, ENSG00000250705, LOC101060000, LPGAT1, ZFAND1, ENSG00000240050, ARRDC2, ERCC4, ENSG00000258930, SAC3D1, KLF1, FAP, ROR2, PRC1, SNORD84, LBX2-AS1,
AC020765.2, ENSG00000179362, AL365356.3, ZNF888, RPL21P18, ZBTB17, ENSG00000277269, ENSG00000258993, DCLRE1A, TMEM168, TRGV2, ENTPD1-AS1, ENSG00000246095, USH1G, LARP4, RGS9BP, HMOX1, ENSG00000272734, GSN, ENSG00000216621, LOC101927608, PAK1IP1, OR10P1, TMEM185B, ENSG00000233661,
PDE6B, DZANK1, RN7SL473P, ENSG00000270826, AKTIP, GPM6B, SSH3, ENSG00000228751, MIR4728, FREM3, ZNF648, TSNAX-DT, AL118508.2, ENSG00000252045, NDUFA2, AC008115.1, ENSG00000277502, AC115618.1, B4GALT4-AS1, LDHC, WWTR1-AS1, USP45, SERPIND1, IRF2BP2, SNORA50C,
PI4K2B, HSPD1P12, ENSG00000275161, AC011257.1, DIMT1, AC025521.1, STXBP5-AS1, AC011468.5, TYMP, NADK2, AHSA1, RPL31P23, AC092468.1, ARMC6, DERL2, RSU1, RBIS, MANBA, RASAL2, INTS10, AP5Z1, SLC12A2-DT, LINC00261, AC126175.2, AC005540.1,
HDHD5, ING3, MRFAP1L1, LOC102724877, CASC23, NUDT8, GOLGA3, LYPLA2, SHMT1, ANKRD20A11P, DEPDC5, AC032019.1, TM4SF5, GTPBP3, AF279873.3, PIH1D2, LINC01778, TSSK6, ENSG00000249206, ANAPC11, TMEM182, ADAMTS16-DT, TMEM160, AC099811.5, CELSR3,
SAP30BP, DHCR7, FNDC5, ZSCAN5A, LINC01305, IL12RB2, RNF146, NDUFB2-AS1, ADAM29, ELMOD1, XAB2, LOC124900463, NPW, SUGP1, FSAF1, RAP2CP1, SIGLECL1, ENSG00000266227, GKAP1, ANKEF1, ENSG00000258569, AF111169.2, HMGCR, MIR4479, GEMIN4,
ENSG00000278330, RAX2, LINC02898, RN7SL778P, AC046143.2, ENSG00000283352, ANKS4B, NKX2-6, LMO3, ENSG00000250972, DOCK11, EMC3, KLK5, HK3, ENSG00000258611, AC027601.3, SCNN1A, AL109811.2, ARHGEF17-AS1, ENSG00000251521, TRIM44, NOTO, PPEF1, DEPDC7, ENSG00000273025,
AC007493.2, RBMS1, FAM20B, MAMSTR, MYO6, ENSG00000271849, SH3BP5, ABTB1, TMEM41B, PJA2, LHX4, ENSG00000236751, PGM5P2, RETREG1-AS1, MTND3P12, ENSG00000234494, ENSG00000274051, MIR6507, AJM1, SNHG7, AC027031.2, ENSG00000236677, MIR760, NOS2P4, HCG11,
AC111182.1, LOC100420872, TARS3, ENSG00000268804, CEP131, MT1E, ENSG00000215317, AL137026.1, RARB, SNORD101, HSPB3, AL160291.1, LRWD1, CA10, MYCN, AC005288.1, RNA5SP107, ENSG00000248015, ENSG00000258457, MAK16, RN7SL391P, AC083864.1, LINC00960, IFNAR1, PTK2B,
ASS1P14, AL663074.1, ERVV-2, AC114488.3, NCAPG, TMEM170B, ADAMTS3, TNFRSF6B, ENSG00000269588, SCAND1, AL158152.2, ENSG00000171570, PIGP, C9orf40, CSHL1, KIAA2013P1, EZH2, CCNJ, ENSG00000232104, ECRG4, ASAH1, ENSG00000248281, C7orf25, VIPR1, AC125421.1,
MIR3912, MIR8064, RPS6KA4, EXD3, TMEM203, DEF8, RPS2P36, C3AR1, DOCK5, MT-ND5, MIR6860, RPL7AP8, P4HB, SORD2P, ENSG00000234398, DHX32, PROP1, ASAP2, ENSG00000235420, AC005393.1, CFAP68, AP001099.1, AC017071.1, ENSG00000269681, CD58,
SOCS6, PPFIA2, TMEM258, SLC52A2, RIOK2, PDE4D, VPS45, COA6-AS1, TP53RK, LARGE1-AS1, ENSG00000267532, NRM, LOC100420205, ENSG00000279572, GP6, ENSG00000280177, MYOZ1, SESN1, SNORD121B, PRDM14, LMO7-AS1, TECPR2, AC026470.2, AKIRIN2, RHOA,
RYR2, AC091979.2, AC112219.2, CALCOCO1, ZFP64, H1-0, KLRK1-AS1, AC233280.1, SNORA71A, CCDC62, A3GALT2, ENSG00000225580, ZFYVE27, SERINC1, LINC01770, ENSG00000254887, IDH3A, DERL3, RELB, ENSG00000271511, RNU6ATAC42P, LINC01339, WDR86-AS1, SNCB, RELN,
TRNP1, NAT16, RNU7-134P, CRBN, RNU6-1231P, SLC4A1AP, EDN2, GAPDHP53, CHODL, CREB3L1, SNN, PODN, HERC6, SLC2A4RG, LENG8-AS1, C6orf118, ENSG00000265356, RNA5SP492, TLE1-DT, C1QL2, KLF6, NRBP2, AL359880.1, CXCR4, ENSG00000236928,
AC020931.1, C1GALT1, CYP11B2, LINC01750, ENSG00000271616, AC025048.1, FRAT2, PSAP, GPATCH2, AC243312.1, IRX4, ASNSP3, MOGS, ACTR5, AC012645.2, RAP2B, TMEM150B, ENSG00000265257, RTN4RL2, SNORD114-1, TASOR2, TRMT1, MIR4766, CMTM3, ENSG00000223628,
RNF5, CCNT1, AC100786.2, LINC01574, ENSG00000254811, ENSG00000232080, SATB2-AS1, AC022613.2, PTPN6, ZNF772, RNU6-317P, BTBD10, GPC1, AL391069.3, SPCS3-AS1, CTSH, MT-TI, MIR6766, MPPE1, PRR5, TNNI3, SFTPC, NPIPB2, AC091736.1, RNU2-49P,
ENSG00000225344, ENSG00000279063, TREML2, SIRT4, SCML4, AC125494.1, MIR3667, ENSG00000282870, EFCAB12, ATXN7L3B, ENSG00000276109, MINPP1, FKBP9, SOX1, LINC02022, CHMP2A, CFLAR-AS1, ZNF8-ERVK3-1, RMND5A, EFTUD2, CTTNBP2, ENSG00000279404, ZNF222, NRBF2, RNU12,
ENSG00000234967, LRRC3B, MBIP, WRN, NEK10, ARL5A, LINC01825, ENSG00000256725, SREBF1, UBE2K, AC138956.2, VIM-AS1, VARS1, SYNJ1, ZNF420, LINC00687, NOL3, CDR2L, SNORD1C, CEBPG, ENSG00000248640, MID1, TNFSF13B, NOXA1, ZMYND12,
MTARC1, AC104695.3, PNN, RNA5SP242, ZNF513, MYLK, NAA10, AOC4P, MIR449B, RAC3, TMPO-AS1, ZNF461, ENSG00000248222, SLC29A1, ANKAR, ENSG00000274884, ENSG00000224277, IL6, CD2BP2, FAM81B, LINC02724, LINC00467, ENSG00000277563, ARHGAP19, ENSG00000262271,
SMCR5, POLR1HASP, C3orf62, DGKI, MOB1AP1, ENSG00000235189, AC112211.1, VAPA, SLC1A2-AS2, AC104411.1, MIR1282, GABARAPL2, ENSG00000267417, TMEM210, ALMS1, CYP2A7P1, ARHGEF10L, IMPACT, RCC2, SLF1, BTBD19, KRT13, ENSG00000250599, DBP, ALG9,
RNU6-285P, ZNF398, DICER1-AS1, METAP2, MUC1, TPM3, CLEC4OP, GPRIN2, UTP6, ENSG00000232912, AL356488.2, UVSSA, ENSG00000231207, INO80, LIFR-AS1, GABRP, SETBP1, ENSG00000233492, AC119677.1, CNTN4, OPRD1, LOC101928894, MIR137HG, ENSG00000228953, OPRM1,
ENSG00000175170, NANOG, HOXA6, AC099343.2, AC103591.3, DUX4L18, IGLV4-69, IFT22, PCNX2, CCDC18, CDKN2B-AS1, INPP5A, ZNF644, PACRG-AS1, ENSG00000224897, NUP50, ENSG00000254829, NDUFA10, ATP6V0A1, PCBP1-AS1, SRI, TIAM1-AS1, SIGLEC17P, SLC38A9, UBR3,
CD46P1, NAGK, HSPA8P15, UQCRQ, DNAJC1, ENSG00000263343, TTLL7, CRYM, ARSA, SYNGR3, TSR1, CPSF4L, CDH12, BANP, FGD6, EMC1, CES5A, RN7SL30P, TYMS, CHILL1, ENSG00000214465, AL031665.2, PLEKHJ1, FGD3, ENSG00000280251,
NCBP3, SULF1, LOC100996792, EGFLAM-AS4, SH3GLB2, RPL31P7, LINC01563, LOC124904715, CHD4, PRAF2, LNC-RHL1, LOC124905150, RNA5SP293, MRPL3, ADI1, NDUFAF8, AGPAT4-IT1, SRD5A3, CFAP184, SERP1, RFX5-AS1, AGPAT2, GRHL2-DT, CCDC141, CPT2,
AP001972.4, CLTCL1, SNORA13, ITCH, LOC124903074, UBA7, MIR1208, CRTAP, ZNF671, MRPL43, NBEAL1, PABPN1, ZPBP2, IER3, PATL1-DT, LINC00472, IARS2P1, ENSG00000255965, CD74, KIAA0825, LDLRAD2, EME2, RNU2-24P, LTF, LINC03022,
PGAP4, ENSG00000226954, LCMT1-AS1, MKRN2, DYRK3-AS1, RNF169, SNX17, SDC4, CELF6, RAPGEF2, INTS11, AP001025.1, LSM14A, ANXA5, RREB1, BST2, CC2D2B, GSE1-AS1, TNS2, TNFRSF21, AC002480.1, C5AR2, AC109492.1, SLC66A3, KNSTRN,
PHC3, MDH1B, PROM1, THEMIS2, CBX1, SNORD99, RC3H1-DT, AL355994.3, DIP2C-AS1, HACD1, TSLIG3C, ALG5, GTF3C2-AS2, LNPEP, TRANK1, PRM3, GPT2, NKAIN2, KRT8P52, HELLS, EDIL3-DT, FSD1L, RBBP4P4, ENSG00000261215, RASA1,
VPS37D, AC024575.1, ENSG00000181222, ST3GAL1, PITX3, ACOXL-AS1, MEF2C-AS1, AQR, ERRFI1, RNU7-1, CCDC88C, LOC124900179, AC233992.1, GHRHR, SLC17A6-DT, HPCAL1, SPRED1, ARL6IP4, TSPAN9, ENSG00000232805, ENSG00000281311, DMP1, SLITRK3, RNA5SP498, NALT1,
PICART1, RBPJL, AC011747.2, PTPRZ1, BAG3, ENSG00000255220, RHOB, MAP2K3, AC104123.1, CD70, ARHGDIB, ACTR1A, SPOCK2, ENSG00000233705, WDR47, APOBEC3F, FAF1-AS1, SLC5A3, ENSG00000235366, AL031674.1, PLEKHN1, ARRDC4, SLC35F6, ZNF354B, RPL32,
ITGA9, RNU7-169P, MARCHF6-DT, ENSG00000253390, FGFR4, POLN, KCNK5, DOCK9, MYO1F, HPR, IDH3B, TSEN54, UBR7, TJP1, ENSG00000260342, H3-3B, DNER, RNF6, ENSG00000279257, AC008083.3, ZBTB18, MALT1, SS18L2, AC015802.5, SPECC1L-ADORA2A,
RN7SKP192, ENSG00000282501, NXN, MOCS1, ENSG00000268400, ENY2, POU2F2, AL096828.2, MIR4284, RPL7P25, IL1RAPL1, PPP4R2, PPIB, RNU2-61P, ENSG00000273623, ENSG00000225240, CACNG5, TPTEP1, MIA2-AS1, SLC17A6, HSPB7, RHBG, AC026471.1, LINC02800, RNU6-491P,
STX4, SYT3, ORMDL1, ENSG00000266771, NDUFC1, ZNF462, ABLIM1, RNF212B, MGAT3-AS1, ENSG00000271100, KRT18P57, PTOV1, PITPNM1, RSRC2, FAM222A-AS1, SPG21, DENND2B, ARRDC1-AS1, ANKRD20A8P, AK3, ENSG00000232925, DCTN6, MT1H, DNM2, ARSL,
ZNF732, FMO4, FKBP11, FHDC1, AL137060.3, ZNF34, MSRB1, ENSG00000258881, COQ3, ENSG00000246889, ENSG00000268205, APTR, AL590440.1, CCNB2, ENSG00000258668, ENSG00000255144, FTSJ3, ST8SIA5-DT, RTKN2, ZIC3, SH2B2, ENSG00000266824, ENSG00000259404, NR6A1, ENSG00000256351,
RPPH1, PPP1R7, MTM1, SLC27A1, SEPTIN1, TRAJ25, LINC01300, SPATA31D5P, ENSG00000166272, ENSG00000241438, RN7SL36P, GULP1, ZNF385B, SF3A3, TRNT1, HHATL, OXNAD1, NFE2L1, CEP15, SLC16A5, ENSG00000279865, TOR2A, ENSG00000221990, ENSG00000268723, FAM177B,
DDX11L5, RAB1A, THOC3, FABP1, ENSG00000248993, SFTA3, RPS4Y1, SRSF8, SNORD36C, LINC01885, RNU6-147P, IKBKB-DT, LOC105375977, AC022182.1, LOC124900364, PHLDB2, NOP56, H4C2, RN7SL322P, RNU1-15P, ENSG00000144785, BCRP9, RXRB, ZNF283, LIX1,
UBE2U, ANO7, CCNB3P1, ZDHHC23, ENSG00000253172, LOC105372969, SUPT4H1, FTCD, AL603756.1, GRAMD4, SCIN, Z82214.1, CARD9, SDHA, GON4L, TRIM55, AC016876.3, PDIA5, C1orf21-DT, ENSG00000278922, RNY3P11, PRND, TBL1XR1, ENSG00000213189, FBXW10B,
CTBP2, LRP2, ENSG00000262099, ALDH16A1, TEX30, DEGS1, ENSG00000254363, EPS15-AS1, TFB2M, FAM120B, ABHD14A, HNRNPA1, RALGDS, SETX, MSL1, ENSG00000217372, SCO2, PCDHGB1, KCNMB4, ZIC1, ATXN7L3-AS1, MAP3K9-DT, EGFL7, CRYGN, LGALS8,
ULK3, P4HA3-AS1, CASR, MN1, ENSG00000275834, PRKAR1A, RNU6-777P, TPCN1, ENSG00000239254, AZIN1, KCNC3, AL138966.2, ENSG00000264070, MACIR, SLC35C1, RABGAP1, HMCES, SCIMP, NR2E3, C1orf220, ENSG00000277755, MLLT6, FSIP1, NBPF19, NQO2,
ENSG00000240535, TMEM212, LOC101928525, NOL4L-DT, ZNF622, AC074286.1, ZBTB40, COX17, GUCA1B, NOL4, AC114401.1, DNAJC13, SNX30, ITGA7, HASPIN, METAP1D, UBFD1, CHST15, SIPA1L1-AS1, HAND2, FOXO3, LINC01331, ENSG00000196605, SNORD104, NBR1,
STX10, AC099508.2, SETD4, TRIM13, MIR629, MIR153-1, MIR3945HG, ENSG00000267446, TNFRSF10B-AS1, TSNAXIP1, BCRP3, CDC42EP2, FANCD2, LINC02963, TUBA4B, NDUFA13, AP006587.1, ENSG00000215177, ENSG00000258384, METTL14-DT, ZNF540, ARVCF, ENSG00000275945, GIPR, MIR3143,
MTX1, KANK2, HOXC6, ENSG00000242154, AL138812.1, AC099508.1, PTPN23-DT, UBXN6, DUX4L34, ENSG00000267191, SPEM3, AL121985.1, EHBP1-AS1, ENSG00000228979, RPS27A, ENSG00000252410, ATP2C2, IL6-AS1, GIHCG, AC114808.1, CCDC106, AC023983.1, ENSG00000258531, RPRD1B, ANKLE2,
AC005381.1, CECR3, AC139149.1, CRTC3-AS1, ARMC8, AC011498.1, BEST1, ENSG00000251357, WDR81, FOXC1, ZNF433, HYKK, ENSG00000257129, PPP3CA-DT, DDX19A-DT, TMOD3, UNC13D, RPS6, ANKRD1, AC090912.1, CEBPA, IFNAR2, PODNL1, MRPS33, SOX12,
AP003025.1, SNX25, INPP5B, GCN1, TSLIG1, LOC124908064, ELP3, PRPF40A, ENSG00000229988, ASGR1, SLC27A4, POP7, IGBP1, LOC124904631, ENSG00000264589, FDX2, STK38L, PFDN6, ZNF84, LUZP1, ENSG00000238266, CDC16, RASSF7, LINC01107, RANBP1,
TAT-AS1, KIF20A, ENSG00000265352, ENSG00000267642, ATP6V1C1, NOL4L, AC004160.1, GHDC, ZNF35, RN7SL728P, ENSG00000272721, YAE1-DT, COL15A1, UBE2I, CALHM2, BX322234.2, AL354892.1, LOC101928532, ENSG00000250299, GLS2, TMEM150A, UBIAD1, ZNF776, KIF23-AS1, ENSG00000254481,
LINC01549, MIR409, EIF3L, THAP1, CIAO2A, LOC100533667, KHDRBS1, PJVK, MMS22L, FRG1CP, ENSG00000159239, ENSG00000205716, MIR422A, RNY1P3, CDCA2, ENSG00000279086, AP000692.2, ENSG00000243659, SNAP25-AS1, QSER1, SLC9A4, CCDC112, ENSG00000271855, RPL31P14, COIL,
ERMN, LUC7L3, AC108002.1, C17orf75, ZNF300, BEST3, TYW1, AC023669.2, C16orf46, GREM2, CYP4F36P, MRPS30-DT, AC004803.1, MT-RNR2, AL358334.3, UTS2B, RNU2-2, ENSG00000242736, FBXL13, LOC124902665, DGAT1, LINC02577, ART3, CHD3, COQ5,
STXBP5, AL135960.1, RNU6-25P, AC005355.1, B2M, DAP, ZHX3, ENSG00000266304, NARF-AS2, HSD17B13, APBB1IP, CAMK2G, PIWIL2, DNMT3B, ENSG00000233860, ENSG00000244300, PPCS, RPL12, BCLAF1, WDR13, AADAT, LOC102724323, PEX1, AL109741.3, ENSG00000250900,
GTF2F2, TMX4, LRRC42, RNU6-433P, PTPRT, BMS1P4-AGAP5, ENSG00000232743, CLUHP3, PIGA, STARD9, ANKRD36B, AC138512.1, ENSG00000213386, GDE1, KDM4D, UBN2, RRAGB, ENSG00000253582, ENSG00000279781, N4BP1, ENSG00000258186, AC009127.1, ENSG00000252690, CCL24, GLRX,
DMAC2L, ENSG00000263809, AC135178.4, AC078889.1, STON1, CIAO2B, ACSL1, LOC124902280, ZBED3, CEP83-DT, THBS4, AC092920.1, LINC02987, ENSG00000254692, KCNA6-AS1, LINC01287, ENSG00000181135, DERA, POLR3H, GBX2-AS1, CNMD, ENSG00000250519, CEP112, CASP6, RNU6-197P,
AC093503.1, RIPK3, INTS9, BOLA3-DT, C9orf72, IFIT2, ZDHHC9, RNFT1-DT, IGLV4-3, RNF182, AC010519.1, ZDHHC19, ENSG00000263311, RDH10-AS1, ENSG00000283430, GRAMD1A, SCARA5, MEA1, MIR3680-1, MT-TY, AGAP2, INSR, AC114956.1, HNF1A-AS1, CWF19L2,
RPL23AP14, CD55, COPS5, EML2, RPL35AP3, ABLIM2, CFAP58, FOXS1, MEF2C, PARVA, ZNF295-AS1, NACC1, HERC1, CARD16, AC104116.1, ENSG00000226912, NOP58, MIR4729, SMPD1, RPL30P9, AC002511.2, ENSG00000213486, INTS8, MIR3913-2, ENSG00000224157,
PRF1, BEX4, PRAG1, CETN3-AS1, SLC12A5-AS1, ENSG00000275307, RUNX3, KIAA1671-AS1, ZCCHC12, TACR1-AS1, ENSG00000257830, LINC02722, ENSG00000187534, DDX25, GOLIM4, TMEM115, SKAP1, SLC28A1, EPB41L4A-DT, ENSG00000226747, CYMP, AC245014.3, ENSG00000253723, C19orf38, ZNF680,
TTC9-DT, AC011815.2, MTNAP1, CENPW, CMIP, LYRM9, AL589765.7, HDAC10, PRDX6, COMMD10, PPP1R3F, GMPS, LRRC14, ENSG00000280671, TMEM246-AS1, MAGEE1, LOC124905013, PAWRP1, ZNF701, HOXA11-AS, CCDC71, RNU4-13P, RNVU1-4, PIM3, SEC23A-AS1,
FOXO1, CCER2, CYP2R1, RN7SL97P, GOLPH3, AP001046.1, ENSG00000231170, KAT2A, PPP6R1, STT3A-AS1, RNU5A-7P, CUX2, MGAT1, BPTF, TEX26, ENSG00000267519, CHROMR, AC114730.1, OVOS2P, CCDC40, PLK5, AC008738.2, BCL2L1, HSPA4, GRM7-AS1,
CD27-AS1, ENSG00000267552, NDST4, NUDT16, HLX, ENSG00000226032, TOMM7, RDH10, L1CAM, TMEM178A, PTP4A3, PPP2R5CP, CCDC88A, LARP7, ARID1B, OLFML2A, LINC02684, ECSCR, ATP5PO, SELENOTP2, LOC100506474, LINC03033, METTL23, DIO1, PIK3CA,
NRSN2-AS1, C1orf21, AC245014.1, DUTP3, MIR4276, CCRL2, PLCG1-AS1, ZNF823, PRMT3, AC009812.1, AC011518.1, TMEM145, RIOX1, RECQL4, RGS12, AC009035.1, ENSG00000257155, SLC25A28, RPL10P15, HPSE, AC006116.7, ENSG00000227379, MIR545, AC027117.1, DNAJB2,
ENSG00000271474, RNU4-44P, DSEL, SPATA8, NFATC2, CDCA7, OSBPL3, GNAT2, FMO6P, ADD1, TIGD4, ENSG00000234658, CZIB-DT, BIN1, RAB2B, ENSG00000267182, FLACC1, SULT6B1, IQCF2, TRIM8, ENSG00000271086, NFATC2IP, SLC37A1, SMYD3, GLRX3,
AC011445.2, SLC45A4, INPP4A, ENSG00000279363, MAP3K19, IFI6, TMEM39A, FBXW8, RHBDL3, TMEM40, MR1, ABCD4, ENSG00000280329, AC007423.1, ENSG00000257221, LOC124900577, AC073133.1, TMEM105, SNX12, ODF2, FAM149B1, ENPP7P3, ENSG00000145391, ANKRD10, AC002480.2,
ZNF148, ZNF654, AC104564.3, NGEF, TOR3A, MCM5, USP9X, MIA2, PYGO1, OPA3, FAM110B, ENSG00000278413, PNCK, STARD13, GHET1, MYT1L-AS1, UTP18, ZNF808, WFIKKN2, DYNC1LI1, DDI2, AC079310.1, RSPRY1, ENSG00000231069, AC009061.1,
CREBZF, PRRT2, MIR23A, EFEMP1, KBTBD6, MTG2, DBNDD2, SLC39A7, TBPL1, ENSG00000225442, CSGALNACT2, NEMP2-DT, AC021549.1, TRIM3, ADGRB1, NPM1, STARD3NL, EMSY-DT, ENSG00000267592, CHTF8, C8orf82, SACK1E, AL162384.1, ENSG00000232756, TMEM44,
LINC01737, CENPH, PPP1R1B, ZNF839, ITGB2-AS1, RAD51B, GPR162, PITHD1, SERPINA10, USPL1, ENSG00000259608, APEX2, ENSG00000272104, AMPD1, CFAP144, FKBPL, SRGN, AC021483.2, PLXNA4, TRPM3, ENSG00000236107, CCDC110, TIMM10B, SLC29A4, TMEM167A,
snoZ196, COG4, MED6, AL133342.1, IGSF5, TBC1D17, ANTXRL, MAMDC2, PYGM, TLX1NB, RASL11A, CFAP58-DT, KRT15, CHCHD2, MIR3131, GRIPAP1, CDK6, NOPCHAP1, PUM3, KRT23, CATIP-AS1, KCTD6, LHX1, AL138885.2, RABGGTA,
SLC24A3-AS1, AC073525.1, POU2AF3, GMPR2, CFAP57, ENSG00000275939, IL1RAP, ZC3H7B, SEL1L3, UBE4B, SH2D4B, ABCB7, LINC00485, APBB2, SIGLEC12, ZMAT3, KMT5B, TLDC2, FAM193B, AZU1, MLH1, NECAB1, AL354707.1, SLC24A1, AC023469.2,
C1QTNF6, SLC39A4, AC027644.3, RNF216, AC009743.1, AC015917.2, SULT1C2, AC027287.2, ENSG00000203709, SLC25A26, SP140L, MND1, ENSG00000169093, MTCL2, CFAP74, SNHG25, LINC02464, RNU6-606P, RAB11FIP4, MYG1, ENSG00000237118, ENSG00000258011, ENSG00000250247, ENSG00000279757, AC010542.4,
LMAN2L, B3GALT6, PLAU, GMFG, ZNF333, SP1, SCO1, AL157944.1, ZNF7, LOC124902847, PRKCA, URB2, PPBP, DELEC1, RNA5SP300, TRAPPC10, USP41P, ENSG00000255390, AC108727.2, EEF1AKMT2, CIDECP1, CD207, CACNG7, CRCP, ATXN2,
AC023078.1, ZNF518B, AQP4-AS1, TMED1, PRPF38A, ENSG00000212789, LINC02408, ENSG00000179277, SPAG7, SELENOT, AL583722.2, ENSG00000139323, TMEM154, SNAP25, CDRT7, ITGB2, RPL11, ALKBH5, BLM, RNU4-38P, ZNF667-AS1, EPHA5, ENSG00000278041, UTP20, TSPAN5,
ENSG00000229386, ENSG00000233509, P2RX7, AL009181.1, AP001269.4, LINC01874, AC010761.5, AP000864.1, HIGD1C, IL1B, ENSG00000258959, ENSG00000264775, USP27X-DT, FGF8, ITPA, ENSG00000229115, ENSG00000246451, CD3D, EMBP1, CFAP161, AC083900.1, LIF, KCNIP2-AS1, ENSG00000259867, ENSG00000226790,
ALG11, TMTC4, CSE1L, CNOT1, SFRP2, EPM2A, MIR1205, GNGT1, MSMB, IMPDH2, KRT86, MYC, EPCIP, SLC17A7, TBX3, CBS, ENSG00000234928, PCF11, WARS2, NUBPL, ENSG00000232298, ENSG00000230647, MIR4675, IGKV6D-41, FBXO3,
AC009951.5, ENSG00000249312, SLC23A1, ZNF773, CCDC179, TRIM31, RABL3, ARHGEF7, MED13, ENSG00000257126, ENSG00000279126, TFDP3, ENSG00000255583, MIR3529, FZR1, ENSG00000270775, RAET1E-AS1, NKAP, NAA20, RHOH, SAP18P3, HILPDA, CEP85, METTL21A, TTC28,
RNA5SP60, NUTM1, LOC105379388, PDE7B, PTPRQ, LOC105378333, PCDHGA12, PNO1, ENSG00000282852, LPAR6, ENSG00000280369, PRODHLP, PVALB, PM20D1, WBP4, KCNB2, B4GALT3, AL136307.1, MAD2L1BP, MIGA1, ENSG00000225511, AC000067.1, LOC124906196, RNU6-927P, TRGV8,
LINC01275, LBX1, ENSG00000271071, CCDC186, NSUN6, ENSG00000241228, OVOL3, MIR5696, ENSG00000280078, TNKS2, ENSG00000264662, ACTL6B, TMCC2, RPL13, NTF4, TMEM43, LINC01586, ENSG00000257818, GTF2IRD1P1, CSAG1, RNF130, IRF4, LZTS1, ST3GAL4, CHRNE,
METTL5P3, METTL6, AC006960.3, SQOR, RNF144A, SCNN1D, MYMK, NATD1, UBE2Q1, TMPRSS13, RPL31P24, LINC01053, AP001437.1, IGFBP3, IGFL1, SORT1, RN7SL368P, LOC124901355, RAD51-AS1, PML, PIRAT1, PCSK2, GAPLINC, TMC2, DYRK3,
RNASEH1, TTC39C-AS1, SNORD46, SLCO5A1-AS1, ENSG00000239539, ENSG00000226273, LMNB1-DT, RNASEH1P1, NEU3, ENSG00000279689, HBA1, KATNBL1P1, RPS17P1, TMED8, NOL7, ENSG00000280254, ENSG00000262691, LOC100130801, ADGRB2, PKIG, ITPK1, CCSER2, LCMT2, ENSG00000235790, CREBBP,
EIF3G, ENSG00000278963, ENSG00000232947, ZNF287, PAXBP1, FUCA1, PKD1, AC067960.1, RANGRF, TMEM209, CNN3, WDR70, PHLDA1-AS1, AL354861.3, ACTG1, MICAL3, MIR124-3, JCAD, RNU6ATAC11P, MRPL28, AC090922.1, AL024474.2, CAMKMT, ENSG00000272057, MDM4,
LITATS1, OSBPL6, DENND4C, STMN1, ZNF597, RPAP1, ENSG00000258748, ENSG00000229582, KNCN, LINC02226, ACVRL1, ENSG00000276189, RNU6-1220P, ZNF446, ADRB2, AATBC, ZNF10, FUNDC1, SPOUT1, ASL, PRMT9, TIGD3, MT-TN, RN7SL752P, PARP2,
FGD5-AS1, GGCT, ENSG00000247844, LOC105373346, RPS3AP26, NADK, ENSG00000272619, KIAA1755, NEU4, ENSG00000254929, MECOM, FHL1P1, RAB18, ENSG00000279907, CCNA1, RNA5SP110, CHCHD3, ENSG00000271576, KRI1, CD320, GAU1, METTL25, ENSG00000280266, AL365181.1, PYCR3,
ESRRA, WASF2, SLC18B1, SYCE3, RPS27P30, ENSG00000261303, CAVIN2, GRM7-AS3, TRADD, HS3ST5, ENSG00000234690, TAAR5, ANKRD26, PTPN4, ENSG00000253257, MIR548C, TRAM1L1, R3HCC1L, CASP8AP2, PLEKHA8, HM13, RPS2P21, MRPL36, PTPA, GPR176,
CIDEC, LINC00339, AC016383.1, TMEM68, TDRKH-AS1, VIM, RPL7AP47, GREB1L-DT, UBE2B, THOC6
